GO term: clathrin coat of trans-Golgi network vesicle
Species: Candidozyma auris
Database: Gene Ontology annotations
Description: A clathrin coat found on a vesicle of the trans-Golgi network.
Identifier: GO:0030130
Synonyms: clathrin coat of TGN vesicle
Parent terms: is a clathrin vesicle coat; part of Golgi apparatus; part of trans-Golgi network transport vesicle membrane
Aspect: cellular component
Evidence codes: IEA electronic annotation

Genes annotated directly: part of, IEA (4):
B9J08_003069, B9J08_002206, CJI97_003141, CJI97_001576
